maturity-onset diabetes of the young type 2
Mus musculus, Alliance of Genome Resources disease annotations

A maturity-onset diabetes of the young that has material basis in heterozygous mutation in the GCK gene on chromosome 7p13.

Identifier: DOID:0111100
Synonyms: maturity-onset diabetes of the young, type II; MODY2; MODY, Glucokinase-Related; MODY, type 2; MODY, type II
Parent terms: is a maturity-onset diabetes of the young
Evidence codes: IEA electronic annotation; TAS traceable author statement

Associated genes (1):
- Gck (glucokinase): implicated, TAS (Gck<tm1Efr>) PMID:7665557; TAS (Gck<Rgsc553>) PMID:15102714; TAS (Gck<tm1Ts>) PMID:7553875; 18 more | implicated via orthology, IEA based on GCK (Hsa)
